regulation of retrograde transport, endosome to Golgi
Bos taurus, Gene Ontology annotations

Any process that modulates the frequency, rate or extent of retrograde transport, endosome to Golgi.

Identifier: GO:1905279
Synonyms: regulation of retrograde (endosome to Golgi) transport
Parent terms: is a regulation of intracellular transport; is a regulation of vesicle-mediated transport
Regulates: regulates retrograde transport, endosome to Golgi
Child terms with annotated genes: negative regulation of retrograde transport, endosome to Golgi (1); positive regulation of retrograde transport, endosome to Golgi (1)
Aspect: biological process
Evidence codes: IEA electronic annotation

Genes annotated directly (2):
- ATP9A (ATPase phospholipid transporting 9A): involved in, IEA
- LRRK2 (leucine rich repeat kinase 2): involved in, IEA

Further genes annotated to more specific terms (2):
ARFIP1, EIPR1
